# MP_DECREASED_ALCOHOL_CONSUMPTION

Organism: Mus musculus
Source: MSigDB 2026.2.Mm, Mammalian Phenotype Ontology

less than normal consumption of alcohol

Members (14):
- Mpdz (multiple PDZ domain crumbs cell polarity complex component)
- Grm5 (glutamate receptor, metabotropic 5)
- Gm41261 (predicted gene, 41261)
- Slc18a2 (solute carrier family 18 (vesicular monoamine), member 2)
- Cacna1b (calcium channel, voltage-dependent, N type, alpha 1B subunit)
- Gnas (GNAS complex locus)
- Gria3 (glutamate receptor, ionotropic, AMPA3 (alpha 3))
- Aldh2 (aldehyde dehydrogenase 2, mitochondrial)
- Ccr2 (C-C motif chemokine receptor 2)
- Ccl2 (C-C motif chemokine ligand 2)
- Ccl3 (C-C motif chemokine ligand 3)
- Drd3 (dopamine receptor D3)
- Drd2 (dopamine receptor D2)
- Grin1 (glutamate receptor, ionotropic, NMDA1 (zeta 1))

Exact source: MP:0003546
